compact layer of ventricle
Danio rerio, Alliance of Genome Resources curated wild-type expression

The outer layer the ventricular myocardium, muscle  fibers are arranged in a compact form and involved the entire ventricle.

Identifier: ZFA:0005062
Parent terms: is a anatomical entity; is a portion of tissue; part of ventricular myocardium
Aspect: zebrafish anatomy

Genes expressed here (1):
- gja5a (gap junction protein, alpha 5a): (Adult, RNA in situ) PMID:14704230
